vascular endothelial growth factor-activated receptor activity
Homo sapiens, Harmonizome dataset GO Molecular Function Annotations

Combining with a vascular endothelial growth factor (VEGF) and transmitting the signal across the plasma membrane to initiate a change in cell activity. (Gene Ontology, GO_0005021)

Link: http://amigo.geneontology.org/amigo/term/GO:0005021
Set type: molecular function
Association: gene-molecular function associations from curated gene annotations
Measurement: association by literature curation

Genes (7):
FLT1, FLT3, FLT4, KDR, NRP1, NRP2, PDGFRA
